# cerebral cortex cell migration

Organism: Gallus gallus
Source: Gene Ontology annotations
Aspect: biological process
Evidence codes: IEA electronic annotation

The orderly movement of cells from one site to another in the cerebral cortex.

Genes annotated directly: involved in, IEA (4):
DIXDC1, EFHC1, FGF13, HTR6

Further genes annotated to more specific terms (11):
- ROBO1 (roundabout guidance receptor 1)
- RELN (reelin)
- SUN2 (Sad1 and UNC84 domain containing 2)
- DAB2IP (DAB2 interacting protein)
- ADGRG1 (adhesion G protein-coupled receptor G1)
- SUN1 (Sad1 and UNC84 domain containing 1)
- LAMB1 (laminin subunit beta 1)
- SLIT2 (slit guidance ligand 2)
- ZMIZ1 (zinc finger MIZ-type containing 1)
- DISC1 (disrupted in schizophrenia 1)
- SRGAP2 (SLIT-ROBO Rho GTPase activating protein 2)

Identifier: GO:0021795
Parent terms: is a telencephalon cell migration; part of cerebral cortex development
Child terms with annotated genes: cerebral cortex radially oriented cell migration (10); cerebral cortex tangential migration (3)
